Transcription factor: SP140 (SP140 nuclear body protein)
Species: Homo sapiens
Database: ChEA3 tissue library, urinary
Content: genes co-expressed with the factor in samples of this tissue

Co-expressed genes (300):
SP110, CD48, SLC9A9, TRAF3IP3, CD38, SASH3, MPEG1, ZNF831, VNN2, RP11-353N4.5, ZNF267, RP11-495P10.10, CD27, AC007283.4, GPR65, IGHJ5, CH17-478G19.2, ZNF860, TRDC, RPL23AP34, CH17-385C13.2, FMO2, PLGLB1, FCGR2B, GPR55,
IGKJ2, RRN3P2, SNX18P26, IGKJ4, LINC03124, IGKJ1, SEC22B, RP13-512J5.1, PLGLB2, IGKJ3, KLRC4-KLRK1, RP11-1223D19.1, CR1, C3orf86P, ALG1L2, RP11-453E17.3, RP3-370M22.8, RP11-815J4.6, RPL23AP1, RP11-553K23.2, RASGEF1B, FCRL3, RP11-340E6.1, FCGR1A, STON1-GTF2A1L,
IGKC, RP5-1173I20.1, STEAP4, AC092835.2, GHRL, RPS21P4, SIGLEC14, CREB1, RP11-274B21.13, ZP3RP, PDE4DIPP4, SEPTIN14P19, AC108938.5, FTCDNL1, PIK3R6, ITGAL, FAM91A3P, RP3-465N24.5, RPL7P52, XX-CR54.1, PPIEL, UHRF2P1, STARD5, KCNJ13, LRRC37A15P,
SEC16B, ANTXRLP1, CD101, GJA9, SIGLEC9, RP11-74C1.2, TRGV1, AP003419.11, ANKRD20A17P, RP11-295P9.13, ZNF80, HCG27, IGHE, RP11-434D12.1, TRGV2, NFATC3, AC007326.1, RPL23AP53, BMS1P4, RP11-848G14.2, RP11-55J15.2, GNRHR, PFN1P8, NCKAP1L, AMY1B,
RP11-15B24.5, EIF2AK3, EXO5, AC000095.12, RP11-458D21.5, GCSHP3, PPP1R2, RP4-777O23.3, FAM231D, RP11-303G3.6, ADAM20P1, CR848007.2, BP-21264C1.1, RP11-885B4.2, ZNF718, RP13-33H18.1, FGF14, BP-2189O9.2, ACYP2, PFN1P4, FUT4, BLID, PFN1P6, CEP164P1, AC007272.3,
ADAP2, RP11-382B18.5, RP11-134G8.6, INHCAP, LILRA4, SPTLC1P1, OR52H2P, AC007875.2, MRPL35P3, FAM238A, GPR79P, RP11-84A14.6, BTG1P1, ABCB4, GBGT1, PA2G4P4, RP11-697N18.3, RP11-43F13.1, AC018804.6, NT5C1B, RP11-756A22.7, CTD-2313N18.7, ACKR5, LINC00674, TAS2R12P,
AC093642.5, PPP1R2P1, CTC-295J13.3, RP11-403I13.9, SIGLEC22P, RFPL1, IDS, RP11-403P17.5, RP11-402G3.5, LGALS9DP, RP11-402G3.3, TRGV5, NINJ2, PARP4P3, RP11-141C7.5, OR5BK1P, CTD-2207L17.1, DEFB109D, RP11-508N22.9, PFN1P3, RSU1P3, CH17-472G23.2, TRGV3, RP11-335G20.7, ENPP7P1,
DEFB109B, CC2D2B, TLR6, FTH1P8, NKAPP1, RP11-505K9.4, RP4-614O4.11, HCG22, RP11-236F9.2, TRBV27, CCDC192, PKD1L3, XXBAC-BPG181B23.6, HNRNPCP2, RP11-98L12.2, RP11-903H12.5, CARINH, H3P4, RPL23AP11, AC016582.2, RNASE2, WASHC2FP, CTD-2285G11.1, CCL27, OR7E47P,
UBE2L2, WASHC2EP, RP11-506K19.1, HMGN2P28, TRAJ54, GXYLT1P4, RNASE4, MISFA, FAM187B2P, TMF1, FAM184B, ARSLP1, SCN9A, RP5-937E21.8, RP11-77K12.5, BMS1P21, AC005779.2, BMS1P7, VXN, AC130709.1, AP002884.2, RP11-369J21.13, RP11-119D9.4, AMY1A, GLUD1P2,
AC131097.4, ZNF705A, RPL23AP18, OR2C3, IDSP1, PGBD4P3, RP11-407P15.1, RP11-474N8.9, HMGB1P35, XX-FW81066F1.2, GOLGA8M, CTXN2, ULK4P2, TRBV11-3, IFITM4P, SRP54-AS1, RP11-403I13.4, RP11-586K12.13, ZBTB32, RP11-343C2.9, MIPEPP3, RP11-23J9.7, RP11-266K4.1, ART4, RP11-193F5.4,
RP11-157L3.6, TRGV4, AC023908.1, RP11-472I20.5, PTCHD3P1, ERMAP, RP11-73B2.6, NR2E3, AC004381.8, HLA-J, AC144568.4, RP11-404P21.9, TANGO6, RNASE3, RP11-12A20.11, RP11-141C7.2, CYTIP, OR2A1, YTHDF3, CYP2U1, ANG, SIGLEC16, TPTE2P6, GPR146, AC245100.1,
TSTD3P, ZNF705EP, RP11-529H20.3, TLR1, RP11-301M17.1, FAM91A1, HSFY2, CH17-13I23.3, TEX12, HEATR4, CCDC150P1, KIAA0040, REP15, OR52V1P, RP11-123K3.4, RP11-58C22.1, AC090958.5, RP11-113D6.10, DEFB109A, SMURF2P1, ANXA2R, STRIP1, EEF1DP7, DIRC3, LA16C-306E5.2
